Organism: Mus musculus
Source: miRecords validated targets

Validated targets (1):
- Psip1 (PC4 and SFRS1 interacting protein 1): PMID 21483685

microRNA: mmu-miR-135b
